establishment of endothelial blood-brain barrier
Danio rerio, Gene Ontology annotations

Establishment of the endothelial barrier between the blood and the brain. The endothelial cells in the brain capillaries are packed tightly together preventing the passage of most molecules from the blood into the brain. Only lipid soluble molecules or those that are actively transported can pass through the blood-brain barrier.

Identifier: GO:0014045
Synonyms: establishment of endothelial BBB; establishment of endothelial blood/brain barrier
Parent terms: is a establishment of blood-brain barrier; is a establishment of endothelial barrier
Aspect: biological process
Evidence codes: IGI genetic interaction; IMP mutant phenotype

Genes annotated directly (2):
- tnfrsf21 (tumor necrosis factor receptor superfamily, member 21): acts upstream of or within, IGI with ZFIN:ZDB-MRPHLNO-120302-1, ZFIN:ZDB-MRPHLNO-120302-4 PMID:22340501; IMP PMID:22340501
- tnfrsf19 (tumor necrosis factor receptor superfamily, member 19): acts upstream of or within, IGI with ZFIN:ZDB-MRPHLNO-120302-1, ZFIN:ZDB-MRPHLNO-120302-4 PMID:22340501; IMP PMID:22340501
